# Endocytosis

Organism: Saccharomyces cerevisiae
Source: YeastEnrichr library KEGG 2019
Set type: genes taking part in a curated pathway

Genes (74):
- AGE1 (GTPase-activating protein AGE1)
- AGE2 (GTPase-activating protein AGE2)
- APL3 (Apl3p)
- APM4 (Apm4p)
- APS2 (Aps2p)
- ARC15 (Arc15p)
- ARC18 (Arc18p)
- ARC19 (Arc19p)
- ARC35 (Arc35p)
- ARC40 (Arc40p)
- ARF1 (Arf family GTPase ARF1)
- ARF2 (Arf family GTPase ARF2)
- ARF3 (Arf family GTPase ARF3)
- CAP1 (Cap1p)
- CAP2 (F-actin-capping protein subunit beta)
- CDC42 (Rho family GTPase CDC42)
- CHC1 (clathrin heavy chain)
- CHM7 (phosphatidic acid-binding protein CHM7)
- DID2 (Did2p)
- DID4 (ESCRT-III subunit protein DID4)
- DOA4 (ubiquitin-specific protease DOA4)
- EDE1 (Ede1p)
- ENT1 (epsin)
- ENT2 (epsin)
- ENT3 (Ent3p)
- GCS1 (GTPase-activating protein GCS1)
- GEA1 (Arf family guanine nucleotide exchange factor GEA1)
- GEA2 (Arf family guanine nucleotide exchange factor GEA2)
- GLO3 (ADP-ribosylation factor GTPase-activating protein)
- HSE1 (ESCRT-0 subunit protein HSE1)
- IST1 (Ist1p)
- LAS17 (actin-binding protein LAS17)
- MSS4 (1-phosphatidylinositol-4-phosphate 5-kinase)
- MVB12 (ubiquitin-binding ESCRT-I subunit protein MVB12)
- PEP7 (phosphatidylinositol-3-phosphate binding protein)
- PEP8 (retromer subunit PEP8)
- RHO1 (Rho family GTPase RHO1)
- RIM20 (Rim20p)
- RSP5 (NEDD4 family E3 ubiquitin-protein ligase)
- RVS167 (amphiphysin)
- SEC4 (Rab family GTPase SEC4)
- SEC7 (Arf family guanine nucleotide exchange factor SEC7)
- SMY1 (Smy1p)
- SNF7 (ESCRT-III subunit protein SNF7)
- SNF8 (ESCRT-II subunit protein SNF8)
- SNX3 (Snx3p)
- SNX4 (Snx4p)
- SPO14 (phospholipase D)
- SSA1 (Hsp70 family ATPase SSA1)
- SSA2 (Hsp70 family chaperone SSA2)
- SSA3 (Hsp70 family ATPase SSA3)
- SSA4 (Hsp70 family chaperone SSA4)
- SSB2 (Hsp70 family ATPase SSB2)
- STP22 (ubiquitin-binding ESCRT-I subunit protein STP22)
- UBP5 (putative ubiquitin-specific protease UBP5)
- VPS20 (ESCRT-III subunit protein VPS20)
- VPS21 (Rab family GTPase VPS21)
- VPS24 (ESCRT-III subunit protein VPS24)
- VPS25 (ESCRT-II subunit protein VPS25)
- VPS27 (ESCRT-0 subunit protein VPS27)
- VPS28 (ESCRT-I subunit protein VPS28)
- VPS29 (retromer subunit VPS29)
- VPS35 (retromer subunit VPS35)
- VPS36 (ESCRT-II subunit protein VPS36)
- VPS4 (AAA family ATPase VPS4)
- VPS45 (Vps45p)
- VPS5 (sorting nexin 1)
- VPS60 (Vps60p)
- VRP1 (Vrp1p)
- VTA1 (Vta1p)
- YPT31 (Rab family GTPase YPT31)
- YPT32 (Rab family GTPase YPT32)
- YPT52 (Rab family GTPase YPT52)
- YPT7 (Rab family GTPase YPT7)
